GO term: growth hormone receptor signaling pathway
Species: Xenopus tropicalis
Database: Gene Ontology annotations
Description: The series of molecular signals generated as a consequence of growth hormone receptor binding to its physiological ligand.
Identifier: GO:0060396
Synonyms: growth hormone receptor signalling pathway
Parent terms: is a cell surface receptor protein tyrosine kinase signaling pathway; part of cellular response to growth hormone stimulus
Child terms with annotated genes: growth hormone receptor signaling pathway via JAK-STAT (8)
Aspect: biological process
Evidence codes: IBA biological aspect of ancestor

Genes annotated directly (1):
- gh2 (growth hormone 2): involved in, IBA

Further genes annotated to more specific terms (8):
jak1, jak2, jak3, stat3, stat3.2, stat5b, stat6, tyk2
